FBXO9
Homo sapiens, miEAA, NPInter mature

microRNAs (28):
- hsa-miR-103a-2-5p
- hsa-miR-1248
- hsa-miR-135a-3p
- hsa-miR-188-3p
- hsa-miR-204-5p
- hsa-miR-211-5p
- hsa-miR-2116-3p
- hsa-miR-22-3p
- hsa-miR-26a-1-3p
- hsa-miR-26a-2-3p
- hsa-miR-296-3p
- hsa-miR-30b-3p
- hsa-miR-3133
- hsa-miR-3169
- hsa-miR-32-3p
- hsa-miR-342-3p
- hsa-miR-410-3p
- hsa-miR-485-3p
- hsa-miR-511-5p
- hsa-miR-548c-3p
- hsa-miR-548t-5p
- hsa-miR-548u
- hsa-miR-630
- hsa-miR-650
- hsa-miR-656-3p
- hsa-miR-6866-3p
- hsa-miR-877-3p
- hsa-miR-891b
